melanosome
Xenopus laevis, Gene Ontology annotations

A tissue-specific, membrane-bounded cytoplasmic organelle within which melanin pigments are synthesized and stored. Melanosomes are synthesized in melanocyte cells.

Identifier: GO:0042470
Parent terms: is a pigment granule
Child terms with annotated genes: melanosome membrane (11)
Aspect: cellular component
Evidence codes: IEA electronic annotation

Genes annotated directly: located in, IEA (41):
- slc1a5.L (solute carrier family 1 member 5 L homeolog)
- itgb1.S (integrin subunit beta 1 S homeolog)
- pdia3.L (protein disulfide isomerase family A member 3 L homeolog)
- anxa6.S (annexin A6 S homeolog)
- scin.L (scinderin L homeolog)
- mlana.L (melan-A L homeolog)
- rab35l.S (RAB35, member RAS oncogene family like S homeolog)
- cd63.S (CD63 molecule S homeolog)
- sec22b.S (SEC22 homolog B, vesicle trafficking protein S homeolog)
- mreg.L (melanoregulin L homeolog)
- tfrc.L (transferrin receptor L homeolog)
- atp6v0a1.S (ATPase, H+ transporting, lysosomal V0 subunit a1 S homeolog)
- atp6v1b2.L (ATPase, H+ transporting, lysosomal 56/58kDa, V1 subunit B2 L homeolog)
- ncstn.S (nicastrin S homeolog)
- cnp.S (2',3'-cyclic nucleotide 3' phosphodiesterase S homeolog)
- tyr.S (tyrosinase S homeolog)
- slc1a4.L (solute carrier family 1 (glutamate/neutral amino acid transporter), member 4 L homeolog)
- atp6v0a1.L (ATPase, H+ transporting, lysosomal V0 subunit a1 L homeolog)
- mmp14.L (matrix metallopeptidase 14 L homeolog)
- cd63.L (CD63 molecule L homeolog)
- slc24a5.L (solute carrier family 24 member 5 L homeolog)
- atp6v1b2.S (ATPase, H+ transporting, lysosomal 56/58kDa, V1 subunit B2 S homeolog)
- dnajc5.S (DnaJ heat shock protein family (Hsp40) member C5 S homeolog)
- sec22b.L (SEC22 homolog B, vesicle trafficking protein L homeolog)
- pdia4.L (protein disulfide isomerase family A member 4 L homeolog)
- rab35l.L (RAB35, member RAS oncogene family like L homeolog)
- slc24a5.S (solute carrier family 24 member 5 S homeolog)
- ppib.S (peptidylprolyl isomerase B S homeolog)
- mreg.S (melanoregulin S homeolog)
- itgb1.L (integrin subunit beta 1 L homeolog)
- pdia3.S (protein disulfide isomerase family A member 3 S homeolog)
- calu.L (calumenin L homeolog)
- tfrc.S (transferrin receptor S homeolog)
- pdcd6ip.L (programmed cell death 6 interacting protein L homeolog)
- cnp.L (2',3'-cyclic nucleotide 3' phosphodiesterase L homeolog)
- calu.S (calumenin S homeolog)
- anxa6.L (annexin A6 L homeolog)
- slc1a5.S (solute carrier family 1 member 5 S homeolog)
- ncstn.L (nicastrin L homeolog)
- dct.L (dopachrome tautomerase L homeolog)
- ppib.L (peptidylprolyl isomerase B L homeolog)

Further genes annotated to more specific terms (9):
canx.L, abcb6.L, tyrp1.L, dtnbp1.S, gpr143.L, gpr143.S, tyrp1.S, dtnbp1.L, canx.S
